oligopeptidase activity
Escherichia coli K-12, Gene Ontology annotations

Catalysis of the hydrolysis of a peptide bond in an oligopeptide, i.e. a molecule containing a small number (2 to 20) of amino acid residues connected by peptide bonds.

Identifier: GO:0070012
Parent terms: is a endopeptidase activity
Aspect: molecular function
Evidence codes: IBA biological aspect of ancestor; IDA direct assay

Genes annotated directly (1):
- ptrB (oligopeptidase B): enables, IDA PMID:1769955; IBA
